Organism: Homo sapiens
Source: UniBind robust binding sites (part 2 of 9)
Method: ChIP-seq peaks with a well-placed motif match, within 1000 bases of a transcription start site; from most of the collection's experiments

Genes with a site, most supported first, continued:
SLC16A5, SUMO2, TMEM94, CDK3, PRPSAP1, SPHK1, AANAT, PRCD, LOC105274304, MXRA7, MGAT5B, SEPTIN9, ENSG00000279886, ENSG00000267737, CYTH1, AC116025.2, ENSG00000185168, MAFG, SLC16A3, YES1, AP000894.4, SMCHD1, CBX3P2, MTCL1, PPP4R1,
RAB31, CHMP1B, LDLRAD4, AC015878.2, TTC39C, OSBPL1A, MAPRE2, ZNF24, ELP2, SLC39A6, ENSG00000288917, LINC01902, TXNL1, WDR7, RNU6-219P, SERPINB8, LOC105372165, CNDP2, TPGS1, BSG, ENSG00000267751, REXO1, ENSG00000288906, TLE6, MFSD12,
AC005786.2, PIAS4, SIRT6, ANKRD24, STAP2, AC104521.1, MPND, SEMA6B, MYDGF, NRTN, NDUFA11, VMAC, ENSG00000267314, ENSG00000267740, ALKBH7, GPR108, TRIP10, CD320, ZNF414, KEAP1, SLC44A2, KANK2, DOCK6, CCDC159, PRKCSH,
ODAD3, ZNF627, ZNF833P, ZNF44, AC018761.2, C19orf53, AC008686.1, MIR27A, MIR23A, MIR24-2, MIR181D, MIR181C, SMIM46, ADGRE5, HACL2, WIZ, HSH2D, NR2F6, AC005759.1, SSBP4, FKBP8, UBA52, ENSG00000288837, TMEM161A, GATAD2A,
TSSK6, NDUFA13, ENSG00000258674, LPAR2, ZNF101, ENSG00000266904, ZNF56P, ZNF730, AC074135.1, ZNF724, ZNF675, ZNF681, LINC00662, LINC02987, ZNF507, KCTD15, GRAMD1A, SCN1B, FXYD3, LSR, DMKN, ZNF461, ZNF540, ZNF571, ZNF573,
ENSG00000267422, SIPA1L3, WDR87, C19orf33, MAP4K1-AS1, AC104534.1, ECH1, HNRNPL, SARS2, MRPS12, ENSG00000288919, PLEKHG2, EID2B, AC011500.3, ZNF546, PRX, SHKBP1, CYP2S1, RABAC1, DEDD2, ZNF526, ERF, IRGQ, ZNF576, SRRM5,
SMG9, ZNF221, BCAM, MARK4, GIPR, QPCTL, SNRPD2, DMPK, HIF3A, DACT3-AS1, NPAS1, EMP3, SPHK2, RPL18, DBP, BCAT2, HSD17B14, BAX, GYS1, RUVBL2, AC011450.1, ZNF473CR, ZNF473-AS1, ENSG00000268518, C19orf48P,
ENSG00000269403, ZNF432, AC011468.5, MYADM, ZNF628, ENSG00000269859, ZNF587B, ZNF329, ZNF8-ERVK3-1, ZNF8-DT, ZNF8, RPS5, MIR4754, ENSG00000289136, ENSG00000290050, ENSG00000236008, ENSG00000290023, ASAP2, HPCAL1, ODC1, ENSG00000257135, GREB1, TRIB2, AC009486.2, MYCNOS,
LINC01376, MIR4757, ENSG00000223734, TP53I3, EFR3B, DNMT3A, RAB10, HADHA, HADHB, AGBL5-AS1, SUPT7L, SLC4A1AP, MRPL33, MEMO1, SLC30A6-DT, SLC30A6, ENSG00000289727, CDC42EP3, CYP1B1-AS1, SOS1, MTA3, SIX2, EPCAM, ENSG00000234690, MSH6,
RTN4, ENSG00000233723, REL, REL-DT, AHSA2P, LOC107985767, ENSG00000289855, MDH1, WDPCP, AC012368.1, ENSG00000288986, CEP68, LINC02245, PROKR1, NFU1, DYSF, SFXN5, ALMS1, ENSG00000285068, TET3, MOB1A, SLC4A5, WBP1, AUP1, HTRA2,
SEMA4F, LOC102724497, TACR1-AS1, SUCLG1, ENSG00000289076, ENSG00000291176, TMEM127, SEMA4C, UNC50, COA5, CNOT11, IL18R1, LINC01102, ENSG00000230690, GCC2, TMEM87B, AC093675.1, SLC20A1, ENSG00000237753, ENSG00000270815, NIFKP9, AC068282.2, MGAT5, R3HDM1, ZRANB3,
SPOPL, ENSG00000228043, KCNJ3, ACVR1C, TANC1, WDSUB1, BAZ2B-AS1, DPP4, ENSG00000230918, FIGN, DCAF17, METTL8, SLC25A12, RAPGEF4, HNRNPA3, AC079305.3, MIR4444-1, NFE2L2, AC079305.1, PDE11A, RBM45, ENSG00000227227, WDR75, ENSG00000288866, ANKAR,
MFSD6, NEMP2, NEMP2-DT, BZW1, BZW1-AS1, ALS2, CYP20A1, ENSG00000289294, RAPH1, ZDBF2, METTL21A, FZD5, CRYGEP, IDH1-AS1, XRCC5, TNS1, PLCD4, MIR3131, ABCB6, GMPPA, AC053503.5, INHA, OBSL1, STK11IP, EPHA4,
AC079834.2, COPS7B, EIF4E2, TIGD1, MIR5001, COPS8, COPS8-DT, ASB1, AC016999.1, HDAC4, HDAC4-AS1, NDUFA10, HDLBP, SEPTIN2, D2HGDH, NRSN2-AS1, NRSN2, CSNK2A1, MIR6869, FKBP1A, ENSG00000274322, ENSG00000226644, ENSG00000286022, AL121899.4, CDC25B,
AP5S1, PRNP, AL133396.2, RASSF2, TMX4, ENSG00000229766, PLCB4, SEL1L2, MACROD2, AL049794.2, AL359511.3, DSTN, AL160411.1, AL121761.1, CFAP61, CRNKL1, NXT1, HM13-AS1, BCL2L1, CBFA2T2, TP53INP2, SCAND1, ENSG00000232406, DSN1, RBL1,
AL136172.1, MANBAL, DHX35, ENSG00000261431, AL023803.3, L3MBTL1, TOMM34, STK4, STK4-DT, SYS1, SYS1-DBNDD2, ACOT8, ZSWIM3, ZSWIM1, SLC12A5-AS1, ELMO2, ENSG00000289895, SNAI1, UBE2V1, PEDS1, PEDS1-UBE2V1, RIPOR3, NFATC2, SALL4, MIMS2,
AL389889.1, FAM217B, PPP1R3D, LSM14B, ENSG00000130703, ADRM1, DIDO1, GID8, YTHDF1, BIRC7, PPDPF, PTK6, STMN3, PRPF6, MORC3, AP000692.2, HLCS, SH3BGR, B3GALT5, B3GALT5-AS1, ENSG00000227702, TFF3, PDXK, PFKL, ENSG00000289857,
ENSG00000289144, ITGB2, ADA2, MICAL3, COMT, MIR4761, ARVCF, CRKL, P2RX6, ENSG00000284130, PPM1F, RSPH14, RAB36, CHCHD10, SLC2A11, AP000350.5, HSCB, CHEK2, GAS2L1, AP1B1, ENSG00000290778, AC000035.1, RNF185, MIR3928, DRG1,
PISD, Z82244.1, HMOX1, RBFOX2, CARD10, CDC42EP1, SH3BP1, ENSG00000285304, ENSG00000100101, NOL12, TRIOBP, ANKRD54, EIF3L, CSNK1E, JOSD1, SUN2, ATF4, ADSL, ENSG00000284431, PHF5A, SREBF2, LOC101927344, SCUBE1-AS1, PRR5, LOC124905134,
TBC1D22A, PPP6R2, ENSG00000288831, BHLHE40-AS1, CAMK1, CRELD1, AC022007.1, SEC13, ATG7, PPARG, TMEM40, HACL1, BTD, ANKRD28, TBC1D5, LOC105376975, SGO1, ENSG00000231304, NKIRAS1, TOP2B, MIR4442, CMC1, GADL1, LOC124900559, ACVR2B,
AC092053.2, SEC22C, ENSG00000289558, TCAIM, AC104187.1, NBEAL2, SETD2, ENSG00000227398, DHX30, VPS26BP1, CCDC71, TRAIP, MON1A, RBM5, NPRL2, CYB561D2, ENSG00000272104, ABHD14B, ABHD14A-ACY1, ABHD14A, ACY1, POC1A, ARHGEF3, AC097358.2, KCTD6,
AC116036.2, ATXN7, PRICKLE2, LRIG1, SUCLG2, SUCLG2-DT, AC134508.2, ROBO1, EPHA3, ENSG00000184220, FILIP1L, TBC1D23, AC129803.1, LNP1, TMEM45A, SENP7, PCNP, ZBTB11, ZBTB11-AS1, RPL24, ENSG00000244119, NFKBIZ, ALCAM, C3orf52, GTPBP8,
AC074044.1, LRRC58, BTNL12P, MIX23, SLC49A4, ENSG00000239523, HEG1, LOC105374088, RUVBL1, RAB7A, HMCES, AC137695.3, MARK2P19, MBD4, IFT122, TMCC1, TMCC1-DT, CDV3, EPHB1, NCK1, NCK1-DT, ENSG00000286396, NME9, EEF1A1P25, XRN1,
PLS1, DIPK2A, TSC22D2, SERP1, EIF2A, MED12L, CCNL1, MECOM, SEC62, FHL1P1, PHC3, PRKCI, SKIL, TNIK, ENSG00000279673, ENSG00000226779, TBL1XR1, ACTL6A, SNHG33, KLHL24, THPO, RNU6-1105P, GPS2P2, EIF4A2, AC112907.3,
ENSG00000224187, LPP, ENSG00000234076, CCDC50, FGF12, FGF12-AS2, ENSG00000289385, RN7SL434P, ENSG00000232065, DLG1, DLG1-AS1, ATP5ME, MYL5, FGFRL1, CTBP1, MAEA, UVSSA, RNF4, ADD1, DOK7, S100P, ABLIM2, SH3TC1, LOC105369250, WDR1,
CC2D2A, MED28, MED28-DT, RBPJ, ENSG00000288940, UGDH, UGDH-AS1, N4BP2, ENSG00000205794, NSUN7, APBB2, COMMD8, LOC107986277, AC104066.4, KIT, CRACD, ENSG00000283156, ENSG00000290817, REST, RUFY3, AC009570.1, ANKRD17, ANKRD17-DT, G3BP2, SDAD1,
SCARB2, SHROOM3, ANXA3, BMP2K, HNRNPD, ENSG00000272677, PLAC8, COQ2, C4orf36, AFF1, HERC6, BMPR1B, METAP1, DDIT4L-AS1, DDIT4L, MANBA, NPNT, COL25A1, COL25A1-DT, ELOVL6, PDE5A, EXOSC9, LARP1B, ELF2, ENSG00000145391,
IL15, USP38, USP38-DT, ANAPC10, ABCE1, ENSG00000285713, ZNF827, ARHGAP10, LRBA-AS1, TMEM154, GRIA2, C4orf46, NPY5R, CPE, PALLD, AC080188.1, CLCN3, SAP30, NEIL3, FRG1, FRG1-DT, SLC9A3-OT1, ENSG00000225138, ZDHHC11, ICE1,
ICE1-DT, MED10, ENSG00000287031, NSUN2, SRD5A1, CMBL, OTULINL, MARK2P5, RETREG1, BASP1, BASP1-AS1, LOC646012, RAD1, BRIX1, DNAJC21, NADK2, NIPBL-DT, EGFLAM, LIFR, LIFR-AS1, DAB2, ENSG00000289699, PRKAA1, ENSG00000288911, TMEM267,
AC114956.3, NNT, ENSG00000248092, SETD9, RAB3C, ANKRA2, UTP15, HEXB, ENC1, WDR41, SCAMP1, SCAMP1-AS1, ENSG00000251675, CETN3, CETN3-AS1, AC009126.1, LNPEP, RGMB, EFNA5, FER, NREP, APC, TMED7, TMED7-TICAM2, SNX24,
SLC12A2, SLC12A2-DT, RAPGEF6, ENSG00000197536, ENSG00000283782, VDAC1, AC008608.2, SAR1B, SEC24A, LINC02900, ENSG00000120709, ENSG00000289155, ENSG00000280987, SNHG4, DNAJC18, ANKHD1, ANKHD1-DT, ANKHD1-EIF4EBP3, WDR55, VTRNA1-1, ENSG00000292256, TAF7, ENSG00000288095, SPRY4, NR3C1,
HMGXB3, TIGD6, NDST1, ENSG00000253852, MYOZ3, ENSG00000250309, SMIM3, LARP1, FAXDC2, CNOT8, ADAM19, RNF145, ZBED8, ENSG00000253660, LINC01366, ENSG00000288615, UBTD2, LINC01411, KIAA1191, RNF44, EIF4E1B, TSPAN17, FGFR4, PDLIM7, CCDC86P2,
MAML1, RNF130, GMDS, GMDS-DT, SERPINB1, SLC22A23, CDYL, FARS2, LYRM4, AL031123.2, BLOC1S5, BLOC1S5-TXNDC5, SLC35B3, ENSG00000285219, TMEM14B, TMEM14B-DT, ENSG00000272162, SMIM13, RANBP9, ENSG00000285639, JARID2, ENSG00000271888, MYLIP, LNC-LBCS, KIAA0319,
TDP2, ACOT13, LINC02980, H4C4, ABT1, ENSG00000287966, MIR3143, H4C11, H4C12, ZSCAN26, ENSG00000276302, ZSCAN31, TRIM27, AL645939.5, GNL1, TUBB, GTF2H4, ENSG00000288473, HCG27, AL662844.4, MICA, ENSG00000288587, DDX39B, DDX39B-AS1, SNORA38,
ENSG00000291302, APOM, BAG6, DDAH2, NEU1, PRRT1, PPT2, PPT2-EGFL8, PSMB9, TAP1, LINC03219, ENSG00000289559, TAPBP, ZBTB22, SRPK1, MDGA1, KIF6, MOCS1, TUBBP9, RNA5SP207, FOXP4-AS1, TBCC, BICRAL, CNPY3, ENSG00000287825,
POLR1C, YIPF3, VEGFA, AL136131.3, CDC5L, CLIC5, EFHC1, PAQR8, TRAM2, TRAM2-AS1, LRRC1-DT, LRRC1, ENSG00000231441, BEND6, PHF3, LMBRD1, OGFRL1, KHDC1, IRAK1BP1, AL132875.3, PRSS35, ZNF292, MANEA, MANEA-DT, UFL1,
ENSG00000233797, NDUFAF4, FIG4, AK9, WASF1, FYN, HS3ST5, NT5DC1, LOC124901385, KPNA5, DCBLD1, HEY2, MED23, ENPP3, SGK1, BCLAF1, LOC124901408, ARFGEF3, HEBP2, ENSG00000215878, CCDC28A, CCDC28A-AS1, ABRACL, PHACTR2, LTV1,
PLAGL1, UTRN, EPM2A, AL023806.1, LATS1, LOC645967, PCMT1, DCPH1, ESR1, SCAF8, TMEM242, ENSG00000271040, TMEM181, TBP, PDCD2, SUN1, AC073957.1, IQCE, AC092428.1, MIOS, ENSG00000272894, ETV1, CBX3, HNRNPA2B1, LINC02981,
TAX1BP1, TAX1BP1-AS1, MINDY4, AVL9, EEPD1, TRGV9, ENSG00000188185, COA1, URGCP, URGCP-MRPS24, LINC00957, ENSG00000285596, ENSG00000290758, MIR6838, LINC03211, HUS1, UPP1, RNF138P2, NIPSNAP2, LOC100996437, BCL7B, CLDN4, LIMK1, AC211433.2, HIP1,
SRRM3, GNAI1, CACNA2D1, SRI, ANKIB1, KRIT1, ENSG00000285953, ENSG00000289027, TFPI2, ENSG00000234695, COL1A2, CASD1, ARPC1A, ENSG00000284292, LOC105375421, ZNF394, ZSCAN25, PMS2P1, ENSG00000272752, ENSG00000290682, ENSG00000232445, FBXL13, ARMC10, KMT2E, ENSG00000239569,
SRPK2, ENSG00000242154, EFCAB10, CCDC71L, HBP1, BCAP29, AC004839.2, CBLL1, CBLL1-AS1, DNAJB9, THAP5, SAMTOR, ENSG00000213050, IQUB, IMPDH1, LOC105375501, ENSG00000290319, ZC3HC1, MKLN1, LRGUK, SVOPL, ATP6V0A4, BRAF, AGK, AGK-DT,
FAM131B-AS2, ATP6V0E2, ATP6V0E2-AS1, ABCB8, ABCF2, ABCF2-H2BK1, PRKAG2, GALNT11, RNF32, RNF32-DT, ESYT2, DYNC2I1, FAM66B, MSRA, ENSG00000260093, AC034111.2, MTMR9, AF131216.4, FDFT1, SLC7A2, PSD3, SH2D4A, AC105206.1, AC105046.2, RHOBTB2,
LOXL2, KCTD9, CDCA2, MIR3622B, MIR3622A, GSR, WRN, PURG, AC124067.4, ZNF703, PLPBP, BAG4, LSM1, KAT6A, HGSNAT, SPIDR, PCMTD1, ENSG00000228801, AC064807.3, RGS20, TGS1, TMEM68, AC084082.1, CRH, SGK3,
EYA1, STAU2, HNF4G, HEY1, LINC01607, LOC124901966, RMDN1, TMEM64, LOC124906712, PDP1, MIR378D2HG, GEM, ENSG00000261437, TP53INP1, CPQ, RPL30, ENSG00000288752, VPS13B, VPS13B-DT, POLR2K, RNF19A, NCALD, RRM2B, ENSG00000246263, UBR5,
AZIN1, ENSG00000289653, LRP12, OXR1, ENSG00000253582, EBAG9, EBAG9UORF, CCN3, HAS2, AC108136.1, DERL1, AC068228.3, FBXO32, NSMCE2, WASHC5, TRIB1, ENSG00000253438, MIR1204, LOC101927845, PTK2, DENND3-AS1, SLC45A4-AS1, PTP4A3, LY6S-AS1, ADCK5,
SLC33A2, KANK1, LOC124902108, SMARCA2, ENSG00000232104, JAK2, CD274, MPDZ, AL162386.2, ENSG00000231909, DMRTA1, C9orf72, ACO1, APTX, CHMP5, BAG1, UBE2R2, UBE2R2-AS1, SPATA31G1, VCP, ATOSB, TESK1, ENSG00000288586, CREB3, TLN1,
MIR6853, AL133410.2, TMEM8B, FAM221B, ENSG00000285645, CLTA, DCAF10, ENSG00000255872, ALDH1B1, FRG1HP, PIP5K1B, ENSG00000289159, ZFAND5, ENSG00000288865, FRMD3, HNRNPK, RMI1, ISCA1, ENSG00000229694, AL158071.4, FGD3, FAM120AOS, PTPDC1, PCAT7, AOPEP,
AL157936.1, CTSV, TGFBR1, ZNF189, MRPL50, RAD23B, CTNNAL1, EPB41L4B, PTBP3, INIP, WDR31, POLE3, C9orf43, TNC, TRAF1, RAB14, LHX6, PSMB7, ENSG00000236643, SCAI, RABEPK, GAPVD1, ENSG00000229582, AL356309.2, ZBTB34,
LRSAM1, RPL12, NIBAN2, FPGS, ST6GALNAC4, NAIF1, TRUB2, COQ4, URM1, SET, ENSG00000234705, CRAT, AL161785.2, TOR1B, FIBCD1, AIF1L, PRRC2B, RAPGEF1, GTF3C5, LOC105376306, CACFD1, SLC2A6, LOC124902301, NALT1, LINC01451,
SNORA17B, AJM1, ENTPD8, TBL1X, SH3KBP1, ACOT9, KLHL15, XK, AL121578.3, SRPX, APEX2, USP51, ENSG00000288739, RRAGB, NBDY, DLG3-AS1, SNX12, SYTL4, ENSG00000228275, BEX5, ZCCHC18, RADX, TSC22D3, ALG13, PLS3,
DANT2, KLHL13, DOCK11, UBE2A, RPL39, LOC107985694, NKAP, ENSG00000282933, XIAP, ELF4, STK26, HS6ST2, PABIR2, RTL8B, ARHGEF6, FGF13-AS1, EOLA1-DT, HMGB3, ENSG00000063587, ABCD1, AC245140.2, PLXNA3, SLC10A3, G6PD, MPP1,
EEF1A1P31, CMC4, BRCC3, MTCP1, KLHL17, HES4, LOC100288175, C1orf159, SDF4, B3GALT6, ACAP3, PUSL1, CCNL2, MRPL20-AS1, VWA1, ATAD3A, GNB1-DT, CFAP74, MEGF6, ENSG00000227589, RNF207, ENSG00000226944, NOL9, TAS1R1, KLHL21,
PHF13, PER3, GPR157, H6PD, SPSB1, PIK3CD, CLSTN1, KIF1B, PGD, CENPS, CENPS-CORT, AL139424.1, UBIAD1, DISP3, AGTRAP, VPS13D, PRDM2, TMEM51, TMEM51-AS1, FHAD1, EFHD2, LOC124903852, PLEKHM2, EPHA2, FBXO42,
LOC107985101, LOC105376805, MFAP2, PADI2, ALDH4A1, LOC124903871, ENSG00000289402, PINK1, KIF17, HP1BP3, ECE1, WNT4, HTR1D, HNRNPR, TCEA3, GALE, IFNLR1, GRHL3, RPL26P8, ENSG00000284657, MTFR1L, AL020996.1, PAQR7, FAM110D, CEP85,
CRYBG2, LIN28A, DHDDS, ENSG00000290006, KDF1, SYTL1, MAP3K6, XKR8, AL512288.1, PTAFR, TAF12, TMEM200B, AC092265.1, LINC01778, FABP3, ENSG00000229167, AL031602.2, TRIM62, PHC2, ENSG00000233246, DLGAP3, TMEM35B, ENSG00000284773, CLSPN, AGO4,
TEKT2, LOC100128093, MNMIP1, DNALI1, ENSG00000237749, MTF1, ENSG00000230955, MYCBP, ENSG00000273637, ENSG00000217897, PABPC4, HEYL, MYCL, ENSG00000272145, AC119677.1, CTPS1, SLFNL1, ENSG00000204060, ENSG00000287587, CCDC30, HYI, HYI-AS1, KDM4A, ENSG00000284989, ST3GAL3,
ENSG00000236200, LOC107984948, SLC6A9, KIF2C, LINC01144, MAST2, LRRC41, UQCRH, FAAH, ENSG00000291138, EFCAB14, CMPK1, FOXD2-AS1, FOXD2, CDKN2C, RNF11, TTC39A-AS1, EPS15, RAB3B, ZFYVE9, SCP2, IFT25, LRRC42, ENSG00000233203, ENSG00000290013,
AL136985.2, HSD52, FGGY, PATJ, ENSG00000271200, ATG4C, LINC00466, ALG6, PGM1, AK4, PDE4B, CRYZ, TYW3, LHX8, ADGRL2, TTLL7, AC104454.2, PRKACB, ENSG00000271576, SPATA1, GNG5, SSX2IP, MCOLN3, HS2ST1, PKN2,
PKN2-AS1, GTF2B, LRRC8B, ZNF326, ENSG00000228175, TGFBR3, GFI1, EVI5, DIPK1A, BCAR3, GCLM, ABCD3, AC118469.2, CNN3, AL683887.1, AC104453.1, DPH5, DPH5-DT, ENSG00000289612, PRPF38B, ENSG00000290126, GPSM2, WDR47, AL356488.2, SCARNA2,
CHI3L2, INKA2, INKA2-AS1, RHOC, DENND2C, VANGL1, VTCN1, AL359915.1, LINC01780, PDZK1, POLR3C, RNF115, PIAS3, LOC124904613, RNVU1-22, OTUD7B, RN7SL473P, MCL1, LOC107985203, CERS2, C1orf56, VPS72, PSMD4, ZNF687, ZNF687-AS1,
PI4KB, AL391069.3, S100A11, ENSG00000289935, DENND4B, HAX1, IL6R-AS1, UBE2Q1, SLC50A1, FDPS, UBQLN4, LAMTOR2, ENSG00000289593, AL590666.1, HDGF, CD1D, ENSG00000227295, IGSF8, TSTD1, ENSG00000270149, ENSG00000228917, HSPA6, SUCO, PRDX6, KLHL20,
ZBTB37, GAS5, CACYBP, LOC105371622, RASAL2, RASAL2-AS1, FAM20B, ABL2, TOR1AIP1, AL353708.3, LHX4, AL355482.1, ENSG00000228918, GLUL, LAMC1, SMG7, ENSG00000289099, NIBAN1, RNF2, PTGS2, ENSG00000273129, LOC105371672, DENND1B, RNPEP, ARL8A,
ENSG00000291234, ATP2B4, ZC3H11A, ZBED6, AL592146.2, ETNK2, AL592114.3, DSTYK, LEMD1, KCNH1, ENSG00000234233, RCOR3, LPGAT1, LPGAT1-AS1, PPP2R5A, LINC02608, ATF3, BATF3, NSL1, TATDN3, ENSG00000282718, CENPF, RAB3GAP2, MARK1, DUSP10,
MIA3, DISP1, AL929091.1, TP53BP2, ENSG00000288999, ENAH, ENSG00000289602, LEFTY1, PARP1, WNT9A, CCSAP, RN7SKP276, NUP133, ENSG00000223635, ABCB10, GALNT2, PGBD5, LOC124904544, LOC124904546, C1orf198, ENSG00000223393, EGLN1, MAP3K21, AL161640.1, ENSG00000228044,
LNCATV, LYST, NID1, ERO1B, CHRM3, ZBTB18, BX323046.2, HNRNPU, BX323046.1, KIF26B, SH3BP5L, MIR3124, ZNF672, ZNF692, ZNF692-DT, DIP2C, PITRM1, TASOR2, FBH1, ANKRD16, PFKFB3, LOC105376387, SFMBT2, OPTN, ENSG00000289266,
FAM107B, MEIG1, TRDMT1, VIM, STAM, STAM-DT, CACNB2, MIR1915, SKIDA1, AL358780.1, COMMD3, COMMD3-BMI1, BMI1, AL158211.3, KIAA1217, ENSG00000277563, MPP7, ENSG00000282996, JCAD, MAP3K8, ENSG00000289874, AL359546.1, ENSG00000237797, KIF5B, EPC1,
ITGB1, ITGB1-DT, ENSG00000283000, CUL2, ZNF37A, ENSG00000283930, ENSG00000230555, NCOA4, BMS1P1, ZNF488, ENSG00000254929, DKK1, PRKG1-AS1, IPMK, ANK3, AL592430.2, CABCOCO1, JMJD1C-AS1, AC022387.2, ENSG00000228065, HERC4, KIFBP, TACR2, FAM241B, AIFM2,
EIF4EBP2, NODAL, SGPL1, ENSG00000289738, SLC29A3, CDH23, PSAP, ENSG00000230526, MICU1, MCU, ECD, FAM149B1, ANXA7, PPP3CB, PPP3CB-AS1, AC073389.1, ADK, COMTD1, ENSG00000272692, AC010997.5, POLR3A, AC010163.1, LOC124902568, AL583852.1, ZCCHC24,
AL512662.2, ENSG00000235924, ANXA11, TSPAN14, LOC124902473, ENSG00000271880, ENSG00000272734, AL136982.7, SHLD2, GLUD1, MINPP1, MIR4678, ENSG00000286445, ATAD1, CFL1P1, KLLN, MLDHR, LIPA, IFIT5, KIF20B, AL157400.3, ANKRD1, PCGF5, MYOF, LGI1,
TLL2, LCOR, FRAT1, ZDHHC16, EXOSC1, GOLGA7B, GOLGA7B-DT, LOXL4, DNMBP-AS1, LZTS2, FGF8, HPS6, TRIM8, ENSG00000272933, ENSG00000166272, TAF5, LINC02620, SMC3, PDCD4, ENSG00000203497, GPAM, ABLIM1, RAB11FIP2, CASC2, PRLHR,
NANOS1, LINC03036, RGS10, SEC23IP, FGFR2, NSMCE4A, PLEKHA1, HTRA1, CHST15, OAT, FAM53B, AL731577.2, ENSG00000289280, PPP2R2D, AL451069.2, AL592071.1, ECHS1, PAOX, MTG1, RIC8A, MIR6743, PGGHG, PTDSS2, AP006621.1, ENSG00000287935,
KCNQ1, ENSG00000275666, OSBPL5, MRGPRG-AS1, ART5, RHOG, FHIP1B, CNGA4, TPP1, AC091564.6, ZNF214, NLRP14, SYT9, OLFML1, SWAP70, RNU6ATAC33P, LOC124902629, ENSG00000289919, TEAD1, ENSG00000255018, BMAL1, ENSG00000290083, RRAS2, ENSG00000256206, PDE3B,
PLEKHA7, NUCB2, SERGEF, LDHA, ZDHHC13, PRMT3, LUZP2, METTL15, ELP4, IMMP1L, QSER1, HIPK3, CD59, CAPRIN1, LOC101929918, PDHX, APIP, TRIM44, AC090692.3, C11orf96, EXT2, ALX4, CHST1, LARGE2, PHF21A,
AC116021.1, ENSG00000289990, CREB3L1, PACSIN3, CELF1, SERPING1, MIR130AHG, OSBP, ENSG00000255139, AP000640.1, STX3, ZP1, TMEM132A, VWCE, CPSF7, SDHAF2, ENSG00000256591, ENSG00000279878, RAB3IL1, FTH1, ENSG00000279491, AHNAK, AP001363.2, ROM1, EML3,
LBHD1, UQCC3, TTC9C, HNRNPUL2, HNRNPUL2-BSCL2, SNHG1, SNORD25, SNORD26, ATL3, SPINDOC, COX8A, ENSG00000256100, TRPT1, VEGFB, AP001453.1, CCDC88B, MIR7155, SLC22A11, NRXN2, RASGRP2, ATG2A, ENSG00000255200, CDC42EP2, LOC105369344, NEAT1,
ENSG00000278144, ENSG00000289883, AP000769.2, LTBP3, SIPA1, AP5B1, OVOL1-AS1, DRAP1, C11orf68, BANF1, EIF1AD, CNIH2, ENSG00000245156, AP001107.2, AP001107.3, ACTN3, PC, CLCF1, ENSG00000256514, RAD9A, PPP1CA, RPS6KB2, TMEM134, NUDT8, ALDH3B1,
TCIRG1, CHKA, ENSG00000255236, KMT5B, C11orf24, LOC105369363, LRP5, GAL, TESMIN, AP003555.1, CTTN, ENSG00000246889, DHCR7, DHCR7-DT, NADSYN1, MIR6754, PDE2A, RELT, RAB6A, AP002770.1, KCNE3, UVRAG, ENSG00000255507, THAP12, GVQW3,
CAPN5, TENM4, RAB30, PRSS23, SMCO4, PANX1, FUT4, SESN3, MTMR2, CCDC82, JRKL, YAP1, BIRC3, DCUN1D5, RDX, FDX1, SIK2, AP001781.1, CRYAB, ENSG00000256717, ENSG00000279771, CEP164, AP000892.1, AP001267.2, DDX6,
AP004609.3, RN7SL688P, CENATAC, ENSG00000255121, H2AX, ABCG4, CBL, AP001360.1, OAF, TLCD5, ARHGEF12, TBCEL, BSX, CLMP, NRGN, ESAM-AS1, AP001893.3, ST3GAL4, ARHGAP32, PRDM10, PRDM10-DT, ENSG00000279711, LINC02730, GLB1L2, KDM5A,
CCDC77, B4GALNT3, ENSG00000151067, TSPAN9, LINC02443, ENSG00000276718, PIANP, MLF2, PTPN6, MIR200CHG, CLEC4C, SLC2A3, RIMKLB, ENSG00000256661, LINC00612, A2M-AS1, GABARAPL1, DUSP16, HTR7P1, AC023790.2, PIK3C2G, AEBP2, LDHB, ENSG00000285854, LINC02955,
KRAS, AC087239.1, ENSG00000289928, RASSF8, RASSF8-AS1, PTHLH, FAR2-AS1, CAPRIN2, LINC00941, AC010198.1, FGD4, DNM1L, YAF2, PRICKLE1, PUS7L, IRAK4, SCAF11, SLC38A4-AS1, AC008083.3, AC004241.4, CCDC184, KMT2D, TUBA1A, MCRS1, PRPF40B,
LARP4, POU6F1, SCN8A, TAMALIN, TNS2, HOXC10, ENSG00000251151, ENSG00000273049, HNRNPA1, ENSG00000289154, PDE1B, NEUROD4, CD63-AS1, ERBB3, SMARCC2, AC073896.4, PAN2, NACA, NAB2, LRP1-AS, R3HDM2, R3HDM2-DT, ENSG00000287908, B4GALNT1, AGAP2,
GIHCG, SLC16A7, MIRLET7I, LINC01465, MIRLET7IHG, AC048341.2, RAB3IP, RAB3IP-DT, MYRFL, TSPAN8, CSRP2, AC124784.1, PAWR, ENSG00000258048, PPFIA2, TMTC2, ALX1, SOCS2, SOCS2-AS1, AMDHD1, CCDC38, CDK17, SLC25A3, APAF1, IKBIP,
AC010205.1, ENSG00000258230, DRAM1, ENSG00000257681, HSP90B1, TTC41P, MIR3652, HCFC2, APPL2, AC078874.1, NUAK1, TCP11L2, POLR3B, TMEM263, TMEM263-DT, ISCU, FAM222A, GPN3, FAM216A, PPTC7, PPP1CC, CUX2, ENSG00000257767, HECTD4, SDSL,
TBX5, ENSG00000290033, WSB2, VSIG10, CAMKK2, AC084018.1, AC084018.2, DIABLO, CLIP1, ARL6IP4, KMT5A, AC145423.2, RILPL1, ZNF664, ENSG00000274874, SCARB1, BRI3BP, ENSG00000279650, ENSG00000279581, ENSG00000279283, PXMP2, POLE, ENSG00000256632, ZNF84, ZNF84-DT,
ZNF891, ZNF10, ENSG00000256825, CRYL1, IL17D, AL161772.1, EEF1AKMT1, LATS2, SAP18, FGF9, ENSG00000289860, LOC124903134, SACS, LINC00327, LOC105370295, LSP1P1, ENSG00000276958, SHISA2, GSX1, AL354674.1, KATNAL1, FRY, AL138708.1, ENSG00000237637, PDS5B,
SPART-AS1, SPART, FOXO1, MRPS31, WBP4, NAA16, RGCC, DGKH, SUCLA2, SUCLA2-AS1, RCBTB2, AL157813.1, ENSG00000289900, RCBTB1, SPRYD7, DLEU2, RNASEH2B, ENSG00000233672, ATP7B, ALG11, NEK5, LOC101929657, NEK3, MIR759, ENSG00000228611,
BORA, MZT1, LMO7, KCTD12, EDNRB, OBI1-AS1, SLITRK5, MIR4500HG, MIR17HG, ABCC4, FARP1, STK24, ENSG00000224418, UBAC2, UBAC2-AS1, CLYBL, AL355338.1, NALCN, FGF14-IT1, FGF14-AS2, TEX30, BIVM, BIVM-ERCC5, RAB20, ATP11A,
ENSG00000274922, F7, PCID2, CUL4A, DCUN1D2, SLC9D1, CDC16, UPF3A, ENSG00000259060, SUPT16H, LOC107984643, TRAV38-1, ENSG00000259132, SLC7A8, AP1G2, DHRS4, DHRS4-AS1, PCK2, MDP1, ENSG00000260669, DHRS1, NOP9, KHNYN, STXBP6, SPTSSA,
CFL2, BAZ1A, BAZ1A-AS1, ENSG00000151327, NFKBIA, BRMS1L, AL162311.3, SFTA3, SLC25A21, SLC25A21-AS1, GEMIN2, RPS29, LRR1, ENSG00000258568, DNAAF2, NEMF, RN7SL2, AL627171.1, ENSG00000282885, L2HGDH, DMAC2L, ATL1, SAV1, ENSG00000289866, PYGL,
TRIM9, ENSG00000271075, GCH1, SOCS4, WDHD1, KTN1, KTN1-AS1, ARMH4, TOMM20L, ENSG00000258658, DAAM1, JKAMP, L3HYPDH, LRRC9, AL133299.1, PPM1A, SIX4, TRMT5, SLC38A6, CDC50B, PPP2R5E, ENSG00000261242, SYNE2, ZBTB25, ZBTB1,
SPTB, ENSG00000288779, CHURC1-FNTB, CHURC1, RAB15, ENSG00000289208, ENSG00000289626, EXD2, ENSG00000280073, PCNX1, AC004825.2, SIPA1L1, AC004828.2, AL392024.1, ACOT2, MIR4505, PTGR2, ENSG00000258653, ALDH6A1, LIN52, VRTN, DLST, AF111167.1, ENSG00000289340, ENSG00000259687,
JDP2, ENSG00000259319, IRF2BPL, AC007375.3, ZDHHC22, ADCK1, TSHR, ENSG00000258675, FLRT2-AS1, ENSG00000283627, RPS6KA5, PPP4R3A, LGMN, CCDC197, DICER1, DICER1-AS1, CLMN, LINC02292, SYNE3-AS1, ENSG00000258793, AK7, AL160313.1, SLC25A29, PPP2R5C, AL118558.3,
ENSG00000289482, ZNF839, CINP, TECPR2, ANKRD9, TRAF3, MARK3, SIVA1, AKT1, ZBTB42, CEP170B, NUDT14, ENSG00000257622, GABRG3, CHRNA7, FMN1, GOLGA8B, ENSG00000259280, AC078909.2, LINC01852, LOC105370777, THBS1, EIF2AK4, SRP14, SRP14-DT,
ENSG00000137843, ENSG00000279409, DISP2, ENSG00000289148, KNL1, RAD51, RAD51-AS1, RMDN3, OIP5, NUSAP1, TYRO3, MIR4310, ZSCAN29, TUBGCP4, MAP1A, ELL3, SERF2, AC051619.6, AC051619.7, SECISBP2L, SLC27A2, GABPB1, GABPB1-IT1, USP8, LEO1,
MAPK6-DT, AC090970.2, MYO5A, ONECUT1, LOC101928499, NEDD4, GCOM1, MYZAP, MINDY2-DT, BNIP2, ANXA2, RORA, VPS13C, ENSG00000259251, ENSG00000291020, TLN2, ENSG00000259498, LACTB, PPIB, CSNK1G1, PLEKHO2, ENSG00000249240, PDCD7, IGDCC3, DIS3L,
DIS3L-AS1, TIPIN, LCTL, ENSG00000259347, CLN6, FEM1B, ENSG00000260657, ENSG00000259215, AC026583.1, NR2E3, HEXA, HEXA-AS1, ENSG00000260729, NEO1, CD276, STOML1, STRA6, ENSG00000261606, CPLX3, SCAMP2, PPCDC, PRMT2IP, SIN3A, AC105137.2, SNUPN,
IMP3, ENSG00000246877, PEAK1, LINGO1, AC104758.2, HYKK, ADAMTS7, RASGRF1, ZFAND6, ENSG00000270919, MIR5572, CFAP161, STARD5, C15orf40, ENSG00000288850, SH3GL3, ENSG00000254779, LOC105370947, ISG20, MFGE8, POLGARF, ARPIN, ARPIN-AP3S2, IDH2, ENSG00000259685,
SEMA4B, ENSG00000275674, LINC01585, LOC105370969, FURIN, MAN2A2, RCCD1, PRC1, ENSG00000258741, AC106028.2, AC106028.4, ENSG00000289200, ENSG00000288991, ENSG00000257060, ENSG00000259702, AC022523.1, ENSG00000259424, LUNAR1, LYSMD4, ALDH1A3, ALDH1A3-AS1, PCSK6, ENSG00000289271, POLR3K, SNRNP25,
MPG, LUC7L, AXIN1, PGAP6, RPL23AP5, MCRIP2, JMJD8, METRN, UBE2I, AC120498.9, UNKL-AS1, CLCN7, NUBP2, SPSB3, MSRB1, RAB26, ECI1, RNPS1, ENSG00000260778, ABCA3, ABCA17P, ENSG00000215154, LOC652276, PRSS27, FLYWCH2,
KREMEN2, PAQR4, PKMYT1, AC004233.3, TNFRSF12A, CLDN6, MMP25, LOC124903629, ENSG00000228146, NAA60, ENSG00000263212, SLX4, ENSG00000288935, PAM16, HMOX2, NMRAL1, CDIP1, NUDT16L1, ROGDI, GLYR1, PPL, CARHSP1, USP7, AC027277.2, SOCS1,
CPPED1, MRTFB, MIR193BHG, PARN, BFAR, NTAN1, ENSG00000259929, SMG1, ENSG00000260352, COQ7, COQ7-DT, ENSG00000260430, ENSG00000261759, SYT17, TMC5, AC130456.4, REXO5, ERI2, UQCRC2, AC092119.2, CDR2, CDR2-DT, USP31, CACNG3, TNRC6A,
ARHGAP17, ENSG00000260714, NSMCE1, NSMCE1-DT, GSG1L, ATXN2L, AC145285.3, AC133550.3, ENSG00000260908, ENSG00000198106, ENSG00000289029, ENSG00000205534, ENSG00000279583, KIF22, CDIPT, CDIPTOSP, AC120114.2, YPEL3, YPEL3-DT, ENSG00000261416, ZNF771, ZNF768, ENSG00000278922, SRCAP, SRCAP-AS1,
CTF1, FUS, PYCARD, MYLK3, NETO2, LONP2, N4BP1, ENSG00000289119, TENT4B, ENSG00000234337, AC018553.2, MMP2, MT2A, ARL2BP, PLLP, ADGRG3, AC018552.2, USB1, ZNF319, TRADD, FBXL8, HSF4, RIPOR1, AC027682.6, NUTF2,
CDH3-AS1, UTP4, CHTF8, DERPC, NIP7, COG8, TERF2, NFAT5, MIR1538, PDPR, CMTR2, LOC102723786, PHLPP2, AC009097.4, FA2H, ZNRF1, LOC101928230, CDYL2, CMC2, CENPN, ENSG00000286221, CMIP, MBTPS1, ENSG00000260018, KIAA0513,
ENSG00000289551, GSE1-AS1, CLMB, LINC01082, ENSG00000260443, ZFPM1, ZC3H18, ENSG00000289151, SNAI3-AS1, PIEZO1, SLC22A31, ENSG00000197912, FANCA, TCF25, DEF8, DBNDD1, DRC4, TLCD3A, YWHAE, PITPNA, MIR22HG, AC099684.3, AC006435.1, CCDC92B, RAP1GAP2

Transcription factor: TFAP2A (transcription factor AP-2 alpha)
